Organism: Homo sapiens
Source: miEAA, NPInter mature

microRNAs (17):
hsa-miR-144-3p, hsa-miR-199a-5p, hsa-miR-199b-5p, hsa-miR-21-3p, hsa-miR-216a-3p, hsa-miR-22-3p, hsa-miR-223-3p, hsa-miR-28-3p, hsa-miR-3129-5p, hsa-miR-3139, hsa-miR-3681-3p, hsa-miR-370-3p, hsa-miR-382-5p, hsa-miR-433-3p, hsa-miR-4644, hsa-miR-668-3p, hsa-miR-708-3p

microRNA set: LIPE-AS1
